# GTPase activator activity

Organism: Homo sapiens
Source: Gene Ontology annotations
Aspect: molecular function
Evidence codes: EXP inferred from experiment; IBA biological aspect of ancestor; IC inferred by curator; IDA direct assay; IEA electronic annotation; IMP mutant phenotype; ISS sequence or structural similarity; NAS non-traceable author statement; TAS traceable author statement

Binds to and increases the activity of a GTPase, an enzyme that catalyzes the hydrolysis of GTP.

Genes annotated directly (140):
- ABR (ABR activator of RhoGEF and GTPase): enables, IDA PMID:7479768; TAS PMID:8262969; TAS; IEA; 1 more
- ACAP2 (ArfGAP with coiled-coil, ankyrin repeat and PH domains 2): enables, IDA PMID:11062263; IEA; IBA
- ADAP1 (ArfGAP with dual PH domains 1): enables, IDA PMID:10333475; IDA PMID:10448098; IEA; IBA
- ADGRB3 (adhesion G protein-coupled receptor B3): enables, ISS; IEA
- AGAP2 (ArfGAP with GTPase domain, ankyrin repeat and PH domain 2): enables, IDA PMID:1238857; IEA; IBA
- ALDH1A1 (aldehyde dehydrogenase 1 family member A1): enables, TAS PMID:1709013
- ALS2 (alsin Rho guanine nucleotide exchange factor ALS2): enables, IDA PMID:12837691; IDA PMID:15247254
- ARAP1 (ArfGAP with RhoGAP domain, ankyrin repeat and PH domain 1): enables, IDA PMID:11804590; IDA PMID:19666464; TAS; IEA; 1 more
- ARFGAP1 (ARF GTPase activating protein 1): enables, IDA PMID:22423108; IEA; IBA
- ARFGAP3 (ARF GTPase activating protein 3): enables, IDA PMID:11172815; IEA; IBA
- ARHGAP1 (Rho GTPase activating protein 1): enables, IDA PMID:8253717; IDA PMID:8288572; TAS PMID:8288572; TAS; 2 more
- ARHGAP11A (Rho GTPase activating protein 11A): enables, IDA PMID:27957544; TAS; IBA
- ARHGAP15 (Rho GTPase activating protein 15): enables, IDA PMID:12650940; TAS; IBA
- ARHGAP18 (Rho GTPase activating protein 18): enables, IMP PMID:21865595; TAS; IBA; IEA
- ARHGAP19 (Rho GTPase activating protein 19): enables, IDA (has input RHOA) PMID:24259668; TAS; IBA
- ARHGAP21 (Rho GTPase activating protein 21): enables, IDA PMID:15793564; TAS; IBA
- ARHGAP26 (Rho GTPase activating protein 26): enables, NAS PMID:10908648; TAS; IEA; IBA
- ARHGAP27 (Rho GTPase activating protein 27): enables, TAS; ISS; IBA
- ARHGAP29 (Rho GTPase activating protein 29): enables, TAS PMID:9305890; TAS; IBA
- ARHGAP30 (Rho GTPase activating protein 30): enables, IDA (has input RHOA; part of negative regulation of Rho protein signal transduction) PMID:21565175; TAS; IBA
- ARHGAP31 (Rho GTPase activating protein 31): enables, TAS; IBA; IEA
- ARHGAP35 (Rho GTPase activating protein 35): enables, IDA PMID:19673492; TAS; IBA; IEA
- ARHGAP4 (Rho GTPase activating protein 4): enables, TAS PMID:8570618; TAS; IBA; IEA
- ARHGAP42 (Rho GTPase activating protein 42): enables, IDA PMID:24335996; IEA; IBA
- ARHGAP44 (Rho GTPase activating protein 44): enables, TAS; IEA; ISS; IBA
- ARHGAP5 (Rho GTPase activating protein 5): enables, TAS PMID:8537347; TAS; IBA
- ARHGAP6 (Rho GTPase activating protein 6): enables, TAS; IBA; IEA
- ARHGAP8 (Rho GTPase activating protein 8): enables, IDA PMID:20179103; TAS; IBA; IEA
- ARHGAP9 (Rho GTPase activating protein 9): enables, IDA PMID:11396949; TAS; IBA
- ARHGEF10L (Rho guanine nucleotide exchange factor 10 like): enables, IDA PMID:16112081
- ARHGEF16 (Rho guanine nucleotide exchange factor 16): enables, IDA PMID:21139582
- ARHGEF6 (Rac/Cdc42 guanine nucleotide exchange factor 6): enables, NAS PMID:9582122
- ARRB1 (arrestin beta 1): enables, IMP PMID:15611106
- ASAP3 (ArfGAP with SH3 domain, ankyrin repeat and PH domain 3): enables, IDA PMID:18400762; IEA; IBA
- BARGIN: enables, IMP PMID:23223568; IEA; IBA
- BCR (BCR activator of RhoGEF and GTPase): enables, IDA PMID:1903516; TAS PMID:1903516; IDA PMID:7479768; IEA; 1 more
- BNIP2 (BCL2 interacting protein 2): enables, TAS PMID:10799524
- C9orf72 (C9orf72-SMCR8 complex subunit): enables, IMP PMID:32303654
- CDC42EP2 (CDC42 effector protein 2): enables, IMP PMID:10430899
- CHN2 (chimerin 2): enables, TAS PMID:7614486; IDA PMID:8175705; TAS; IEA; 1 more
- DAB2IP (DAB2 interacting protein): enables, IMP PMID:29156729; IBA
- DLC1 (DLC1 Rho GTPase activating protein): enables, IMP PMID:17888903; TAS; IBA
- DNM1L (dynamin 1L): enables, IC (has input RAB29; has input RAB38; has input RAB32) PMID:25767741
- DOCK7 (dedicator of cytokinesis 7): enables, IDA PMID:16982419
- ECT2 (epithelial cell transforming 2): enables, IMP PMID:15642749; IEA
- ELMOD1 (ELMO domain containing 1): enables, IDA PMID:17452337; IBA
- ELMOD2 (ELMO domain containing 2): enables, IDA PMID:17452337; IBA
- ERRFI1 (ERBB receptor feedback inhibitor 1): enables, TAS PMID:10749885
- EVI5 (ecotropic viral integration site 5): enables, IDA (has input RAB35) PMID:17562788; IBA; IEA
- EVI5L (ecotropic viral integration site 5 like): enables, IDA (has input RAB23) PMID:17646400; IBA; IEA
- EXPH5 (exophilin 5): enables, IMP PMID:19966785; IBA
- FLCN (folliculin): enables, IDA PMID:24095279; IDA PMID:31672913; IDA PMID:31704029; IDA (has input RRAGC; part of positive regulation of TORC1 signaling) PMID:32612235; 4 more
- GDI2 (GDP dissociation inhibitor 2): contributes to, IEA
- GMIP (GEM interacting protein): enables, IDA PMID:12093360; TAS; IBA
- GNAQ (G protein subunit alpha q): enables, IDA PMID:15611106
- GNB5 (G protein subunit beta 5): contributes to, IDA PMID:27677260 | enables, IDA PMID:10521509
- HACD3 (3-hydroxyacyl-CoA dehydratase 3): enables, TAS PMID:10747961
- HTR2B (5-hydroxytryptamine receptor 2B): enables, ISS; IEA
- IQGAP1 (IQ motif containing GTPase activating protein 1): enables, TAS PMID:8051149; IBA
- JUN (Jun proto-oncogene, AP-1 transcription factor subunit): enables, IDA PMID:11804590
- LARS1 (leucyl-tRNA synthetase 1): enables, IMP PMID:22424946
- LLGL1 (LLGL scribble cell polarity complex component 1): enables, ISS; IBA
- LRRK2 (leucine rich repeat kinase 2): enables, IDA PMID:17442267
- MTSS2 (MTSS I-BAR domain containing 2): enables, IDA (has input RAC1) PMID:20875796
- MYO9A (myosin IXA): enables, TAS; IEA
- MYO9B (myosin IXB): enables, IDA PMID:15644318; IDA PMID:26529257; IDA PMID:9490638; TAS; 1 more
- NCKAP1L (NCK associated protein 1 like): enables, IMP PMID:16417406
- NF1 (neurofibromin 1): enables, IDA PMID:1568247; IDA PMID:1570015; IDA PMID:2121371; IBA; 1 more
- NPRL2 (NPR2 like, GATOR1 complex subunit): enables, IDA (has input RRAGA; part of negative regulation of TORC1 signaling) PMID:30651352; IDA (has input RRAGA; part of negative regulation of TORC1 signaling) PMID:35338845
- NRP1 (neuropilin 1): enables, IMP (has input CDC42; part of neuropilin signaling pathway; part of integrin-mediated signaling pathway; part of positive regulation of cell migration involved in sprouting angiogenesis) PMID:26051942
- OCRL (OCRL inositol polyphosphate-5-phosphatase): enables, IDA PMID:12915445
- OPHN1 (oligophrenin 1): enables, TAS PMID:9582072; IEA; IBA
- PDGFRB (platelet derived growth factor receptor beta): enables, IMP PMID:1653029
- PLCB1 (phospholipase C beta 1): enables, IDA PMID:1322796
- PREX1 (phosphatidylinositol-3,4,5-trisphosphate dependent Rac exchange factor 1): enables, TAS PMID:12123595; IBA
- PREX2 (phosphatidylinositol-3,4,5-trisphosphate dependent Rac exchange factor 2): enables, IDA PMID:15304343; IBA
- RAB3GAP1 (RAB3 GTPase activating protein catalytic subunit 1): enables, IDA PMID:10859313; IDA PMID:16923123; IMP (has input RAB3A; has input RAB3B; has input RAB3C; has input RAB5A; has input RAB43) PMID:24891604; IDA PMID:9030515; 2 more
- RAB3GAP2 (RAB3 GTPase activating non-catalytic protein subunit 2): enables, TAS PMID:9733780
- RABGAP1 (RAB GTPase activating protein 1): enables, TAS PMID:10202141; IDA (has input RAB4A; has input RAB11A; has input RAB2A; has input RAB14) PMID:17562788; IBA; IEA
- RABGAP1L (RAB GTPase activating protein 1 like): enables, IDA PMID:16923123; IBA; IEA
- RACGAP1 (Rac GTPase activating protein 1): enables, IDA PMID:10979956; IMP PMID:15642749; TAS; IBA
- RALBP1 (ralA binding protein 1): enables, IDA PMID:7673236; TAS; IEA; IBA
- RANGAP1 (Ran GTPase activating protein 1): enables, IDA PMID:16428860; TAS PMID:7878053; IEA; IBA
- RAP1GAP (RAP1 GTPase activating protein): enables, IDA PMID:15141215; EXP PMID:16076873; TAS PMID:1904317; IEA; 1 more
- RAP1GAP2 (RAP1 GTPase activating protein 2): enables, EXP PMID:16076873; IEA; IBA
- RAPGEF2 (Rap guanine nucleotide exchange factor 2): enables, IDA PMID:10934204
- RASA1 (RAS p21 protein activator 1): enables, IDA (has input NRAS) PMID:2123878; EXP PMID:7478585; IBA; IEA
- RASA2 (RAS p21 protein activator 2): enables, TAS PMID:8812506; IEA; IBA
- RASA3 (RAS p21 protein activator 3): enables, TAS PMID:7637787; IEA; IBA
- RASA4 (RAS p21 protein activator 4): enables, IDA PMID:11448776; IDA PMID:16009725; IEA; IBA
- RASAL1 (RAS protein activator like 1): enables, TAS PMID:9751798; IEA; IBA
- RASAL2 (RAS protein activator like 2): enables, TAS PMID:9877179; IBA
- RASGRP3 (RAS guanyl releasing protein 3): enables, IDA PMID:10934204
- RGS1 (regulator of G protein signaling 1): enables, IDA PMID:10480894; TAS PMID:10747990; IDA PMID:18434541; IBA
- RGS10 (regulator of G protein signaling 10): enables, IDA PMID:11443111; IDA PMID:18434541; IEA
- RGS11 (regulator of G protein signaling 11): enables, TAS PMID:9789084; IBA
- RGS12 (regulator of G protein signaling 12): enables, TAS PMID:9651375; IEA; IBA
- RGS14 (regulator of G protein signaling 14): enables, IDA PMID:15917656; TAS PMID:9168931; IEA; IBA
- RGS16 (regulator of G protein signaling 16): enables, TAS PMID:10747990; IDA PMID:18434541; IBA; IEA
- RGS18 (regulator of G protein signaling 18): enables, IBA; IEA
- RGS2 (regulator of G protein signaling 2): enables, TAS PMID:10747990; IMP PMID:19478087; IBA
- RGS20 (regulator of G protein signaling 20): enables, TAS PMID:9748279; IBA
- RGS3 (regulator of G protein signaling 3): enables, TAS PMID:9858594; IEA
- RGS4 (regulator of G protein signaling 4): enables, TAS PMID:10747990; IBA; IEA
- RGS5 (regulator of G protein signaling 5): enables, TAS PMID:10471929; IBA
- RGS6 (regulator of G protein signaling 6): enables, TAS PMID:10083744; IDA PMID:10521509; IEA; IBA
- RGS7 (regulator of G protein signaling 7): enables, IDA PMID:10521509; IDA PMID:31189666; IDA PMID:36996198; IBA; 1 more
- RGS8 (regulator of G protein signaling 8): enables, IDA PMID:18434541; IBA
- RGS9 (regulator of G protein signaling 9): enables, IMP PMID:14702087; IMP (part of photoresponse recovery; part of transducin-mediated opsin signaling pathway; directly negatively regulates G protein activity) PMID:14702087; IMP (has input GNAT2; directly negatively regulates G protein activity) PMID:14702087; TAS PMID:9765512; 2 more
- RP2 (RP2 activator of ARL3 GTPase): enables, IDA PMID:11847227; IDA PMID:18376416; IDA (has input UniProtKB:Q9WUL7) PMID:26455799; TAS; 2 more
- SGSM1 (small G protein signaling modulator 1): enables, IDA PMID:22637480; IEA; IBA
- SGSM2 (small G protein signaling modulator 2): enables, IMP (has input RAB32; has input RAB33B) PMID:21808068; IMP PMID:26620560; IEA; IBA
- SGSM3 (small G protein signaling modulator 3): enables, IDA (has input RAB5A; has input RAB5C) PMID:16086013; IMP (has input RAB5B) PMID:16086013; IDA (has input RAB5A; has input RAB5B; has input RAB5C) PMID:17562788; IBA
- SH3BP1 (SH3 domain binding protein 1): enables, IMP PMID:22891260; IMP PMID:24841563; TAS; IEA; 1 more
- SIPA1 (signal-induced proliferation-associated 1): enables, EXP PMID:16076873; NAS PMID:9346962; IEA; IBA
- SMCR8 (SMCR8-C9orf72 complex subunit): enables, IMP PMID:32303654; IEA
- SOS1 (SOS Ras/Rac guanine nucleotide exchange factor 1): enables, TAS PMID:9790532
- SRGAP2 (SLIT-ROBO Rho GTPase activating protein 2): enables, IMP PMID:20810653; IDA PMID:21148482; IDA PMID:27373832; TAS; 1 more
- SYDE1 (synapse defective Rho GTPase activating protein 1): enables, IDA PMID:27917469; IMP PMID:27917469; ISS; IBA; 1 more
- SYDE2 (synapse defective Rho GTPase homolog 2): enables, TAS; ISS; IBA
- SYNGAP1 (synaptic Ras GTPase activating protein 1): enables, IBA; IEA
- TBC1D10A (TBC1 domain family member 10A): enables, IDA (has input RAB35) PMID:30905672; IBA; IEA
- TBC1D10B (TBC1 domain family member 10B): enables, IDA PMID:19077034; IBA; IEA
- TBC1D13 (TBC1 domain family member 13): enables, IBA; IEA
- TBC1D15 (TBC1 domain family member 15): enables, ISS; IBA; IEA
- TBC1D16 (TBC1 domain family member 16): enables, IDA PMID:23019362; IBA
- TBC1D2 (TBC1 domain family member 2): enables, IDA PMID:20116244; IBA
- TBC1D20 (TBC1 domain family member 20): enables, IDA (has input RAB1A; has input RAB2A) PMID:17684057; IDA (has input RAB18) PMID:26063829; IEA; IBA
- TBC1D21 (TBC1 domain family member 21): enables, IDA PMID:28067790; IBA
- TBC1D25 (TBC1 domain family member 25): enables, IDA PMID:21383079; IBA
- TBC1D30 (TBC1 domain family member 30): enables, IDA (has input RAB8A) PMID:17646400; IBA
- TBC1D7 (TBC1 domain family member 7): enables, IDA (has input RAB17) PMID:17646400; IBA
- TBCC (tubulin folding cofactor C): enables, IDA PMID:11847227
- TBCD (tubulin folding cofactor D): enables, IMP PMID:10831612; IDA PMID:20740604; IEA; IBA
- TGM2 (transglutaminase 2): enables, ISS
- THY1 (Thy-1 cell surface antigen): enables, ISS; IBA
- TSC2 (TSC complex subunit 2): enables, IDA (has input RHEB; part of negative regulation of TORC1 signaling) PMID:12842888; IDA (has input RHEB; part of negative regulation of TORC1 signaling) PMID:12906785; IDA (has input RHEB; part of negative regulation of TORC1 signaling) PMID:22819219; IDA (has input RHEB; part of negative regulation of TORC1 signaling; occurs in lysosomal membrane) PMID:24529379; 4 more
- USP6NL (USP6 N-terminal like): enables, IDA (has input RAB30) PMID:16086013; IMP (has input RAB43) PMID:16086013; IDA (has input RAB43) PMID:17562788; IDA PMID:17684057; 1 more
- VAV3 (vav guanine nucleotide exchange factor 3): enables, TAS PMID:10523675
- WDR41 (WD repeat domain 41): enables, IMP PMID:32303654

Genes annotated directly: enables, IBA (49):
TBC1D8, STXBP5, STXBP5L, TBC1D3I, ARHGAP24, TBC1D3B, GRTP1, TBC1D22B, RGS17, TBC1D3K, TBC1D8B, ARHGAP33, TBC1D1, IQGAP2, TBC1D22A, SEC23B, TBC1D3L, TBC1D14, DEPTOR, TBC1D10C, ARHGAP12, TBC1D2B, RGS13, IQGAP3, TBC1D3E,
TBC1D9B, RGS21, STARD8, ARHGAP25, TBC1D17, TBC1D3H, SRGAP2C, SEC23A, TBC1D3G, TBC1D26, TBC1D5, TBC1D3C, ARHGAP36, RASAL3, TBC1D4, SRGAP2B, TBC1D9, TBC1D12, LLGL2, TBC1D3, RGS19, TBCK, TBC1D3D, TBC1D3F

Genes annotated directly: enables, IEA (15):
AGFG2, RABEP2, PLEKHG6, A0A499FJF3, AGFG1, DOCK4, DEPDC5, ARHGEF1, DOCK2, DOCK5, RABEP1, ARHGEF12, TIAM2, DOCK3, RIC8A

Genes annotated directly: enables, TAS; IEA; IBA (5):
ARHGAP10 ARHGAP20 CHN1 SRGAP1 TAGAP

Genes annotated directly: enables, IEA; IBA (24):
- ACAP1 (ArfGAP with coiled-coil, ankyrin repeat and PH domains 1)
- ACAP3 (ArfGAP with coiled-coil, ankyrin repeat and PH domains 3)
- ADAP2 (ArfGAP with dual PH domains 2)
- AGAP1 (ArfGAP with GTPase domain, ankyrin repeat and PH domain 1)
- AGAP11 (ArfGAP with GTPase domain, ankyrin repeat and PH domain 11)
- AGAP3 (ArfGAP with GTPase domain, ankyrin repeat and PH domain 3)
- AGAP4 (ArfGAP with GTPase domain, ankyrin repeat and PH domain 4)
- AGAP5 (ArfGAP with GTPase domain, ankyrin repeat and PH domain 5)
- AGAP6 (ArfGAP with GTPase domain, ankyrin repeat and PH domain 6)
- AGAP7P (ArfGAP with GTPase domain, ankyrin repeat and PH domain 7, pseudogene)
- AGAP9 (ArfGAP with GTPase domain, ankyrin repeat and PH domain 9)
- ARAP2 (ArfGAP with RhoGAP domain, ankyrin repeat and PH domain 2)
- ARHGAP17 (Rho GTPase activating protein 17)
- ASAP1 (ArfGAP with SH3 domain, ankyrin repeat and PH domain 1)
- ASAP2 (ArfGAP with SH3 domain, ankyrin repeat and PH domain 2)
- GARNL3 (GTPase activating Rap/RanGAP domain like 3)
- GIT1 (GIT ArfGAP 1)
- GIT2 (GIT ArfGAP 2)
- RASA4B (RAS p21 protein activator 4B)
- SIPA1L1 (signal induced proliferation associated 1 like 1)
- SIPA1L2 (signal induced proliferation associated 1 like 2)
- SIPA1L3 (signal induced proliferation associated 1 like 3)
- SMAP1 (small ArfGAP 1)
- SMAP2 (small ArfGAP2)

Genes annotated directly: enables, TAS; IBA (9):
ARHGAP40, SRGAP3, ARHGAP28, ARHGAP45, ARHGAP22, ARHGAP39, ARHGAP32, ARHGAP23, STARD13

Genes annotated directly: enables, TAS (4):
FAM13A, ARHGAP11B, PLXNB1, FAM13B

Genes annotated directly: enables, IEA; ISS; IBA (4):
RALGAPA1, ARFGAP2, RALGAPA2, RALGAPB

Shown not to apply (5):
- DLC1 : enables, IDA PMID:17932950
- ARAP3 (ArfGAP with RhoGAP domain, ankyrin repeat and PH domain 3): enables, ISS
- ARFGEF1 (ARF guanine nucleotide exchange factor 1): enables, IDA PMID:15644318
- ARHGAP11B : enables, IDA PMID:25721503; IDA PMID:27957544
- ELMOD3 (ELMO domain containing 3): enables, IDA PMID:17452337

Complexes and other annotated entities (3):
- MON1-CCZ1 guanyl-nucleotide exchange factor complex, MON1B variant: enables, IDA PMID:33144569
- TSC1-TSC2 complex: enables, IDA PMID:22795129
- RAB3 GTPase-activating complex: enables, IDA PMID:24891604

Identifier: GO:0005096
Synonyms: GAP activity
Parent terms: is a enzyme activator activity; is a GTPase regulator activity
